Organism: Caenorhabditis elegans
Source: WormEnrichr library Coexpression Predicted GO Cellular Component 2018
Set type: genes predicted for the term from their co-expression with genes already linked to it

Genes (145):
- aagr-1 (P-type domain-containing protein)
- aagr-2 (P-type domain-containing protein)
- acl-7 (Phospholipid/glycerol acyltransferase domain-containing protein)
- acox-1.1 (Acyl-coenzyme A oxidase acox-1.1)
- acox-1.4 (Acyl-coenzyme A oxidase acox-1.4)
- acox-1.6 (Acyl-coenzyme A oxidase)
- acox-3 (Acyl-coenzyme A oxidase acox-3)
- act-5 (Actin)
- adah-1 (adenosine deaminase)
- alp-1 (LIM zinc-binding domain-containing protein;PDZ and LIM domain protein Zasp)
- aman-3 (Alpha-mannosidase)
- amt-4 (Ammonium transporter)
- anmt-2 (Nicotinamide N-methyltransferase)
- anmt-3 (Nicotinamide N-methyltransferase-like)
- argn-1 (Arginase)
- asb-2 (ATP synthase F(0) complex subunit B2, mitochondrial)
- asg-2 (putative ATP synthase subunit g 2, mitochondrial)
- asm-2 (Sphingomyelin phosphodiesterase 2)
- asp-3 (Aspartic protease 3)
- atn-1 (Alpha-actinin, sarcomeric)
- B0395.3 (Choline/carnitine acyltransferase domain-containing protein)
- bar-1 (Beta-catenin/armadillo-related protein 1)
- bcat-1 (Branched-chain-amino-acid aminotransferase, cytosolic)
- best-14 (Bestrophin homolog 14)
- bgal-2 (Glycoside hydrolase 35 catalytic domain-containing protein)
- C15B12.1 (Putative sarcosine oxidase)
- C18B2.5 (G domain-containing protein)
- C26B9.5 (Serine protease K12H4.7)
- C29F3.7 (CUB-like domain-containing protein)
- C34H4.1 (Amine oxidase)
- ceh-18 (Homeobox protein ceh-18;POU domain protein)
- clh-1 (CBS domain-containing protein)
- cpt-2 (Calponin-homology (CH) domain-containing protein;Choline/carnitine acyltransferase domain-containing protein)
- cpz-1 (Cathepsin Z-1)
- cpz-2 (cathepsin X)
- csq-1 (Calsequestrin)
- ctl-1 (Catalase-2)
- ctl-2 (Peroxisomal catalase 1)
- ctsa-2 (Carboxypeptidase)
- ctsa-3.1 (Serine carboxypeptidase ctsa-3.1)
- daf-22 (Non-specific lipid-transfer protein-like 2)
- dapk-1 (Death-associated protein kinase dapk-1;non-specific serine/threonine protein kinase)
- dgat-2 (Acyltransferase)
- dhp-1 (Dihydropyrimidinase 1)
- dhs-28 (Ketoreductase domain-containing protein)
- dhs-3 (Protein dhs-3)
- dod-19 (Downstream Of DAF-16 (regulated by DAF-16);GH131_N domain-containing protein;IgGFc_binding domain-containing protein)
- ech-8 (Enoyl-CoA Hydratase)
- eppl-1 (Ethanolamine-phosphate phospho-lyase homolog 1)
- ets-4 (Transcription factor ets-4)
- ets-9 (ETS domain-containing protein)
- exc-15 (NADP-dependent oxidoreductase domain-containing protein)
- F25E2.3 (Acyl-CoA thioesterase II)
- F32H5.1 (Peptidase C1A papain C-terminal domain-containing protein)
- F54E2.1 (CUB_2 domain-containing protein)
- F56F10.1 (Putative serine protease F56F10.1)
- F58A6.1 (Delta(3,5)-Delta(2,4)-dienoyl-CoA isomerase, mitochondrial)
- fard-1 (Fatty acyl-CoA reductase)
- fat-6 (Delta(9)-fatty-acid desaturase fat-6)
- fozi-1 (Formin-homology and zinc finger domains protein 1)
- fshr-1 (G-protein coupled receptors family 1 profile domain-containing protein)
- fut-1 (Alpha-(1,3)-fucosyltransferase fut-1)
- gas-1 (putative NADH dehydrogenase)
- gcst-1 (Aminomethyltransferase)
- ges-1 (Gut esterase 1)
- gldc-1 (Glycine cleavage system P protein)
- got-1.2 (Aspartate aminotransferase, cytoplasmic)
- gpd-2 (Glyceraldehyde-3-phosphate dehydrogenase 2)
- gpd-3 (Glyceraldehyde-3-phosphate dehydrogenase 3)
- gsnl-1 (Gelsolin-like protein 1)
- gst-42 (putative maleylacetoacetate isomerase)
- gta-1 (putative 4-aminobutyrate aminotransferase, mitochondrial)
- hacl-1 (2-hydroxyacyl-CoA lyase)
- haf-4 (ABC-type antigen peptide transporter)
- haf-9 (ABC-type antigen peptide transporter)
- hmit-1.3 (Proton myo-inositol cotransporter hmit-1.3)
- hpd-1 (4-hydroxyphenylpyruvate dioxygenase)
- hpo-6 (CUB_2 domain-containing protein)
- ifb-2 (Intermediate filament protein ifb-2)
- itr-1 (Inositol 1,4,5-trisphosphate receptor itr-1)
- K02D10.1 (Glycerol-3-phosphate phosphatase;Putative NipSnap protein K02D10.1)
- kgb-1 (GLH-binding kinase 1)
- klf-1 (Kruppel-like factor 1)
- klp-4 (Kinesin motor domain-containing protein)
- kmo-1 (Kynurenine 3-monooxygenase)
- lec-5 (Galectin)
- lev-11 (Levamisole resistant protein 11;Tropomyosin;Tropomyosin isoforms a/b/d/f;Tropomyosin isoforms c/e)
- lin-18 (Inactive tyrosine-protein kinase RYK)
- lonp-2 (Lon protease homolog 2, peroxisomal)
- mans-2 (Mannosyl-oligosaccharide 1,2-alpha-mannosidase mans-2)
- maoc-1 (MaoC-like domain-containing protein)
- maph-1.1 (Microtubule-associated protein homolog maph-1.1)
- mdh-1 (Malate dehydrogenase, cytoplasmic)
- mecr-2 (Enoyl-)
- mrp-1 (ABC-type glutathione-S-conjugate transporter)
- mxl-3 (Protein mxl-3)
- ncr-1 (NPC intracellular cholesterol transporter 1 homolog 1)
- nep-17 (Peptidase_M13_N domain-containing protein)
- nep-22 (Neprilysin)
- nhr-69 (Nuclear hormone receptor family member nhr-69)
- nhr-8 (Nuclear hormone receptor family member nhr-8)
- nhr-80 (Nuclear hormone receptor family member nhr-80)
- nlt-1 (Non-specific lipid-transfer protein-like 1)
- pacs-1 (Phosphofurin acidic cluster sorting protein 2)
- pcp-2 (Peptidase S28)
- pcp-3 (Peptidase S28)
- pcp-4 (Prolyl Carboxy Peptidase like)
- pgm-2 (PGM_PMM_I domain-containing protein;Phosphoglucomutase-2)
- pgp-9 (P-GlycoProtein related)
- pho-1 (Intestinal acid phosphatase)
- pmt-1 (Phosphoethanolamine N-methyltransferase 1)
- pqm-1 (Zinc finger transcription factor pqm-1)
- prdh-1 (Proline dehydrogenase 1, mitochondrial)
- prx-13 (Peroxisomal membrane protein PEX13)
- prx-5 (TPR_REGION domain-containing protein)
- ptc-3 (Protein patched homolog 3)
- R07E3.1 (Papain family cysteine protease;Pept_C1 domain-containing protein)
- R09F10.1 (Papain family cysteine protease)
- R11F4.1 (putative glycerol kinase)
- saeg-1 (Suppressor of activated egl-4 protein 1)
- sdha-1 (Succinate dehydrogenase)
- sgk-1 (Serine/threonine-protein kinase sgk-1)
- sir-2.2 (NAD-dependent protein deacylase sir-2.2)
- sma-10 (Leucine-rich repeats and immunoglobulin-like domains protein sma-10)
- sma-5 (Mitogen-activated protein kinase sma-5;Protein kinase domain-containing protein)
- smd-1 (S-adenosylmethionine decarboxylase beta chain)
- smp-2 (Sema domain-containing protein)
- T20B3.1 (Choline/carnitine acyltransferase domain-containing protein)
- tax-6 (Serine/threonine-protein phosphatase 2B catalytic subunit)
- tba-4 (Tubulin alpha chain)
- tmem-135 (Transmembrane protein 135 homolog)
- tpi-1 (Triosephosphate isomerase)
- trak-1 (HAP1 N-terminal domain-containing protein)
- tre-3 (Trehalase)
- vha-11 (V-type proton ATPase subunit C)
- vha-16 (V-type proton ATPase subunit)
- vha-5 (V-type proton ATPase 116 kDa subunit a 2)
- vha-6 (V-type proton ATPase 116 kDa subunit a 3)
- Y105C5A.24 (Protein kinase domain-containing protein)
- Y16B4A.2 (Carboxypeptidase)
- Y32F6B.1 (Solute carrier organic anion transporter family member)
- Y38F2AR.12 (5-oxoprolinase;Hydantoinase B/oxoprolinase domain-containing protein)
- Y51A2D.13 (PLD phosphodiesterase domain-containing protein)
- Y70G10A.3 (Solute carrier organic anion transporter family member)
- ZC190.4 (SAM domain-containing protein)

Gene set: microbody (GO:0042579)
